Organism: Homo sapiens
Source: ChEA3 tissue library, all tissues
Content: genes co-expressed with the factor in samples of this tissue

Co-expressed genes (300):
RPL31, RPL41, NBEAL1, CHCHD3, TMEM256, RP4-613B23.5, AC008686.1, RPL9, RPL7, ARK2C, FAM110D, RPLP1, IGDCC3, RPS14, RPL36, GCM1, RPL7P17, TTL, SALL4, RP11-329N22.2, CFAP251, NOVA2, ATP5MC2, MRE11P1, VDAC1P8,
ARHGEF10, HMGN2P4, RPL37A, RP11-196G11.1, TMEM258, RPL34, MAS1, SEM1, AC010492.2, SOX2, ZNF771, CSF2RA, ATP5MJ, FKBP9P1, SNRPD2, FANCD2, COMMD6, ZNF493, RP5-928E24.4, COG8, NACAP2, RP11-864I4.1, FEM1A, SOX21, RPL21,
SNRPD1, RPL30, MTATP8P2, RPS29, RPL36A, DMBX1, RPS19, RPS27L, BCL2L12, PPATP1, NUBPL, AC091493.1, ZNF578, PTCHD3P2, RP11-597A11.4, IBA57, RPL37, TRIM72, ATP5MF, DPCD, FOXA2, RPLP2, SRGAP1, CDO1, RPL6,
RP1-309K20.6, KIF18B, RP11-354K4.1, CTC-281F24.2, FKBP4P6, TMA7, NDUFB4, LSM5, RPS27, DNAJB5P1, HES1, COXFA4, RAB13, AK6P1, FIS1, TMSB15B, RPL35A, NTNG1, ETFB, RPL13A, KRT9, ADAM1A, ATP5PD, RP11-503N18.5, SMIM26,
NDUFB3, RND2, ARL4A, MND1, UBL5, PCLAF, FZD5, RPS28, ZNF738, MTCO3P12, PLAG1, HSPE1, RPL11, NDUFB1, ADRB1, RPL23A, FKRP, NDUFA2, UQCRH, ELOB, U2AF1, IL1RAPL1, EPHB2, SLC35G6, NDUFS5,
TOMM7, H4C3, CDKL1, MSI1, STIP1P3, DYNLT2B, ATF6, ANAPC11, SNRPG, HTATSF1P1, COX6B1, SNRPF, UQCR10, IFTAP, AC009413.2, CCDC51, TXN2, RPS3, PTCH1, C1orf54, CCDC167, PTMA, RP11-231P20.6, SCRG1, COMMD4,
RPS20, BEX3, SULT1A1, LSM6, SUMO2, APCDD1, KLF2P2, FLCN, DASS-23B5.1, RFX4, GPR35, RPL15, FAU, SYT12, CRB1, ROMO1, ZNF503, COX7C, COX7A2, PRTG, ZNF599, CTD-2062F14.2, WDR54, RP11-977G19.10, VANGL2,
AC004386.4, TATDN1, PSMB2, RPS3AP46, TMEM132C, SNURF, SNRPE, CKS2, RPL22, RPLP0, POU3F1, KHDRBS1, RPAIN, SHH, POLR2I, ITGAE, NTF3, CD82, CDC25A, DPPA4, SP5, NDUFA13, MEST, ITGB3BP, DNAJC19,
RPL39, TCF7L1, SNRPB2, PET100, TMSB15A, DNAL1, POLR2G, CICP27, LAMTOR4, FAM162A, FREM1, CPEB1, MTHFD2P1, PIGM, ARL3, ZNF625, RP11-79P5.10, MRPL20, ZNF462, CNPY1, DCAF13P2, ALDH7A1, COX16, PPARG, TRMT112,
NKX6-1, FAM229B, LRP12, RBIS, NDUFV3, SOX3, RPL6P2, SPACA9, NDUFA6, PFDN5, PCNX2, RPS23, ZNF66, EFCAB11, CENPK, OTX1, OST4, HMGN1P14, CETN3, LAMTOR2, THYN1, ZNF688, CNR2, RPS26, SARNP,
RP11-446E9.1, DPY30, PPIL6, SSBP1, NPAS3, SLIT2, SEMA5B, MSX1, METTL2B, RP5-994D16.11, NGFR, MGC2752, MRPS33, COX8A, DDX10P2, KB-1980E6.2, NME1, ZBTB8A, HMGB2, RHD, NDUFC2-KCTD14, SNRPC, BUD31, CHCHD5, ALG14,
ATP5MG, RPS3A, EMX2, GINS2, DHFR, H3-3A, MAPDA, PGBD4, ENY2, HNRNPA1P14, CKS1B, RP11-10K17.3, MYL6B, AC009065.1, LRRC74B, RNASEH2A, ZNF677, MRPL51, AAMDC, SOX1, DIPK2A, SSR4P1, TAS2R50, MID1, OSBPL6

Transcription factor: FOXB1 (forkhead box B1)
